CAGGTG V$E12 Q6
Homo sapiens, Enrichr library Genome Browser PWMs

Set type: genes with a predicted binding motif of a transcription factor near the promoter
Resource: http://hgdownload.cse.ucsc.edu/goldenPath/hg18/database/

Genes (2567):
A4GALT, AAK1, AAMDC, ABCA12, ABCA2, ABCB7, ABHD4, ABL2, ABLIM3, ABR, ABTB2, ABTB3, ACAA2, ACADSB, ACAP1, ACKR3, ACLY, ACOT11, ACOX3, ACSL4, ACTA1, ACTN2, ACTN3, ACVR1B, ACVR2A,
ACVR2B, ADAM10, ADAM11, ADAM12, ADAMTS15, ADAMTS17, ADAMTS19, ADAMTS20, ADAMTS8, ADAMTSL2, ADCY8, ADD3, ADGRA2, ADGRB2, ADGRG6, ADGRL1, ADK, ADNP, ADRA1A, ADRA1B, ADRB1, ADRB2, AFF3, AFTIPHILIN, AGAP2,
AGAP3, AGL, AGO1, AGR3, AHCYL1, AHI1, AHR, AHSA2P, AIFM3, AIG1, AJUBA, AK3, AK5, AK9, AKAP1, AKAP12, AKIRIN1, AKTIP, ALCAM, ALDH1A1, ALDH1A2, ALDH3B1, ALDOA, ALG10, ALG6,
ALS2CL, ALX3, ALX4, AMD1, AMER1, AMER2, AMMECR1, AMMECR1L, AMOT, AMPD1, AMPD2, ANGPT1, ANGPTL7, ANK1, ANK2, ANK3, ANKHD1, ANKHD1-EIF4EBP3, ANKRD1, ANKRD13B, ANKRD2, ANKRD22, ANKRD23, ANKRD39, ANKRD40,
ANKS1A, ANP32A, ANXA9, AP1B1, AP1M2, AP1S1, AP1S2, AP3M1, AP4M1, AP4S1, APBA1, APEH, APH1B, APLN, APOA2, APOA5, APOBEC1, APOBEC2, APOBEC4, APOBR, APP, AQP1, ARAP2, ARF6, ARFIP2,
ARHGAP18, ARHGAP24, ARHGAP26, ARHGAP32, ARHGAP36, ARHGAP44, ARHGAP45, ARHGAP5, ARHGAP8, ARHGEF12, ARHGEF38, ARID1A, ARID5A, ARL4A, ARL4C, ARL5B, ARL6IP5, ARL8B, ARMC8, ARMCX1, ARMCX2, ARMCX3, ARMCX4, ARMCX6, ARPP19,
ARPP21, ARRB2, ARRDC1, ARRDC3, ARSG, ARTN, ARV1, ARVCF, ASB14, ASB15, ASB2, ASF1B, ASIC1, ASIC2, ASIC4, ASPNAT, ASS1, ASXL1, ASXL2, ATF2, ATF5, ATF6, ATL2, ATM, ATOH7,
ATOX1, ATP10B, ATP13A1, ATP13A2, ATP1B1, ATP2B3, ATP6V0A4, ATP6V0B, ATP6V0C, ATP6V0D1, ATP6V1C2, ATP7B, ATP8B2, ATPAF1, ATXN1, ATXN7L1, ATXN7L2, AUTS2, AXIN2, AXL, AZIN1, B4GALNT3, B4GALT5, B4GALT6, BABAM2,
BACE1, BAHD1, BARHL1, BARHL2, BARX2, BBX, BCAM, BCAS4, BCL11A, BCL11B, BCL2, BCL2L1, BCL6, BCL9, BCL9L, BDNF, BEND6, BEST1, BEST2, BEST3, BHLHE22, BHLHE41, BIN3-IT1, BLNK, BMF,
BMP3, BMP4, BMP6, BMP7, BMPR1B, BMX, BNC2, BPTF, BRD2, BRME1, BRS3, BRSK1, BSCL2, BTBD3, BUD23, BZW2, C10orf67, C11orf24, C11orf52, C12orf42, C1GALT1C1, C1orf210, C1QA, C1QC, C1QTNF1,
C1QTNF4, C22orf31, C2CD2L, C4orf50, C6orf15, C6orf62, CA10, CA7, CA9, CACNA1D, CACNA1E, CACNA1G, CACNA1H, CACNA2D2, CACNA2D3, CACNB2, CACNB3, CACNG4, CADM1, CADM2, CALB1, CALM1, CALM2, CALM3, CALN1,
CALY, CAMK1D, CAMK2A, CAMK2B, CAMK2G, CAMK2N2, CAMKK1, CAMTA2, CANX, CAPRIN1, CAPSL, CARMIL1, CARTPT, CASC2, CASKIN1, CASKIN2, CASQ1, CAST, CASZ1, CAVIN2, CBFA2T3, CBLN1, CBX6, CBX8, CCAR1,
CCDC106, CCDC120, CCDC140, CCDC171, CCDC33, CCDC6, CCDC69, CCDC71, CCDC78, CCDC85B, CCDC88B, CCDC92, CCDC9B, CCER1, CCKAR, CCKBR, CCL20, CCL22, CCM2, CCN3, CCNJ, CCNJL, CCNL2, CCNYL1, CD247,
CD27, CD2AP, CD40LG, CD79A, CD82, CD83, CD9, CDC14A, CDC42EP3, CDC73, CDCP1, CDH1, CDH13, CDH16, CDH2, CDH24, CDH3, CDH7, CDK14, CDK18, CDK2, CDK2AP2, CDK9, CDKN1C, CDKN2C,
CDON, CDRT15P3, CDS1, CDX1, CDX4, CDYL2, CEBPE, CEL, CELA3A, CELA3B, CELF1, CELF3, CELF4, CELSR2, CEP41, CER1, CERS2, CERT1, CFAP161, CFL1, CGGBP1, CHAC1, CHAD, CHAT, CHCHD3,
CHCHD7, CHD2, CHD5, CHD6, CHL1, CHML, CHMP2B, CHMP4C, CHRM1, CHRNA1, CHRNA7, CHRNB1, CHRND, CHRNE, CHST13, CHST6, CHST8, CHST9, CIAO1, CIC, CIMAP1A, CITED2, CKB, CKM, CLASRP,
CLC, CLCN1, CLCN6, CLCNKA, CLDN14, CLDN15, CLDN3, CLDN5, CLDN6, CLDN7, CLDN8, CLDN9, CLDND1, CLHC1, CLIC4, CLSTN3, CLVS1, CMTM4, CMTM8, CNKSR2, CNNM1, CNNM2, CNOT4, CNOT6L, CNOT9,
CNP, CNTLN, CNTN2, CNTN4, CNTN5, COBL, COL11A2, COL12A1, COL13A1, COL18A1, COL19A1, COL1A1, COL1A2, COL22A1, COL26A1, COL2A1, COL4A3, COL4A4, COL8A1, COL9A3, COLEC12, COPA, COQ10A, CORO1A, CORO1C,
CORO2A, CORO2B, COX6A2, CPA4, CPB1, CPEB3, CPNE1, CPSF7, CPZ, CRABP2, CRACDL, CRACR2B, CRAT, CRB3, CRCT1, CREBBP, CREBL2, CREBZF, CRELD1, CRIM1, CRLF1, CRLS1, CRMP1, CRPPA, CRTC1,
CSF3, CSRNP1, CSTL1, CTBP1, CTDNEP1, CTHRC1, CTNNBIP1, CTNND1, CTNS, CTPS2, CTRL, CUEDC1, CXADR, CXCL12, CXCL14, CXCR4, CXCR5, CXXC5, CYB5R3, CYB5R4, CYLD, CYP1A1, CYP1B1, CYP26A1, CYP26C1,
CYP2A7, CYP4F8, CYRIA, CYSTM1, CYTH2, CYTH3, DAAM1, DAAM2, DACH1, DAGLA, DALRD3, DAPK1, DBP, DCAF1, DCAF17, DCD, DCDC1, DCHS2, DCLK2, DCN, DCT, DCTN1, DCUN1D4, DDAH1, DDAH2,
DDB1, DDIT4L, DDR1, DDX3Y, DEF6, DEFB123, DEGS2, DENND1B, DENND3, DENND4A, DGAT2, DGCR2, DGKA, DGKD, DGKG, DGKI, DGKZ, DHH, DHRS3, DHRS9, DHX40, DIO2, DIO3, DIPK2B, DIS3L2,
DKK4, DLEU7, DLG1, DLG2, DLK1, DLL1, DLL4, DLX2, DLX4, DMD, DMPK, DMTN, DMXL1, DNAH17, DNAI1, DNAJB5, DNAJC11, DNAJC30, DNASE1L1, DNHD1, DNMT3A, DNMT3B, DOC2A, DOC2B, DOCK3,
DOCK5, DOK7, DONSON, DOP1A, DPF3, DPYSL3, DPYSL5, DRD3, DRD5, DRP2, DSCAM, DSCAML1, DSG2, DSP, DST, DSTN, DTNB, DTX2, DUOX1, DUSP13B, DUSP3, DUSP4, DUSP5, DUSP6, DUSP9,
DVL1, E2F1, E2F3, EBF1, EDAR, EDEM3, EDN1, EFA6R, EFCAB13, EFEMP1, EFNA1, EFNA4, EGF, EGLN1, EGLN3, EHD1, EHD4, EHF, EIF2AK3, EIF2B4, EIF4A2, EIF4EBP1, EIF5A, ELAPOR1, ELAVL3,
ELAVL4, ELF5, ELK3, ELL, ELL3, ELMO1, ELMO3, ELN, ELOVL1, ELOVL3, ELP5, EMILIN3, EML1, EML3, EML4, EML5, EMSY, EMX1, ENGASE, ENHO, ENKD1, ENO3, ENOX2, ENPP2, ENPP5,
ENTPD2, ENTPD3, ENTREP3, EP300, EPAS1, EPB41, EPB41L4A, EPB41L4B, EPB41L5, EPCAM, EPDR1, EPHA1, EPHA2, EPHB6, EPHX4, EPN3, EPS8, EPS8L1, ERBB3, ERBB4, ERC1, ERCC6, ERG, ERG28, ERGIC1,
ERN1, ERP29, ERRFI1, ESAM, ESCO1, ESR1, ESRP2, ESRRG, ESYT1, ETS2, ETV1, ETV3, ETV4, EVA1C, EVPL, EVX1, EXOC6, EXOSC3, EXPH5, EXT1, EXTL3, EYA1, EYA3, EYA4, EZH2,
F12, F2RL1, FA2H, FAAP100, FABP3, FAF1, FAM110A, FAM117B, FAM162A, FAM174B, FAM181B, FAM193B, FAM219A, FAM241B, FAM53B, FAM53C, FAM78A, FAM81A, FAM89B, FAXC, FBLIM1, FBP1, FBRS, FBXL16, FBXL20,
FBXL6, FBXO15, FBXO16, FBXO2, FBXO24, FBXO32, FBXO44, FBXW11, FBXW9, FCAMR, FCGBP, FCHSD2, FCMR, FDPS, FES, FEZF2, FFAR2, FGD4, FGF1, FGF11, FGF12, FGF13, FGF22, FGF4, FGF5,
FGF7, FGF8, FGF9, FGFRL1, FGR, FHL3, FHOD1, FIG4, FIP1L1, FIS1, FKBP11, FKBP5, FKBP8, FKRP, FLII, FLJ14437, FLJ20209, FLJ23867, FLJ33651, FLJ34870, FLJ37266, FLJ42220, FLJ44635, FLJ44881, FLJ45121,
FLJ45831, FLJ45983, FLJ46020, FLNA, FLNB, FLNC, FLRT1, FLT3, FMNL1, FNBP1L, FNDC3A, FOS, FOSB, FOSL1, FOXA1, FOXA3, FOXB1, FOXI1, FOXJ2, FOXL2, FOXN1, FOXN3, FOXO4, FOXP4, FRA10AC1,
FRAG1, FRMD4A, FRMD5, FRS3, FSCN2, FST, FUCA2, FUT8, FUT9, FXYD1, FYN, FZD2, FZD4, FZD5, G3BP2, GAB2, GABARAP, GABRA3, GABRB1, GABRE, GABRG2, GABRQ, GAD1, GAD2, GADD45B,
GADD45G, GAL3ST3, GALE, GALNT14, GALNT2, GALNT7, GALR1, GALR3, GAP43, GAPDH, GARIN3, GARRE1, GATA2, GATA3, GATB, GATM, GCA, GCG, GCH1, GCK, GCNT3, GDNF, GDPD2, GFAP, GFRA1,
GFUS, GGN, GHDC, GIGYF2, GIPC1, GIT1, GIT2, GJA4, GJB1, GJB2, GJB4, GJB6, GJC2, GJD2, GK, GLI1, GLI2, GLP2R, GMPR, GNA11, GNA12, GNA13, GNA14, GNAO1, GNAS,
GNB1L, GNB2, GNB3, GNG13, GNG3, GNG8, GNGT1, GNL1, GNMT, GOLGA2P11, GOLGA4, GOLM2, GOLPH3L, GORASP2, GPA33, GPATCH2L, GPBP1, GPD1, GPD1L, GPHA2, GPHB5, GPM6B, GPR119, GPR156, GPR157,
GPR158, GPR162, GPR173, GPR174, GPR37, GPR87, GPRC5B, GPT, GPX1, GPX2, GRB2, GRB7, GREB1, GRHL2, GRHL3, GRIA1, GRID2, GRIK3, GRIK5, GRIN1, GRIN2A, GRIN2B, GRK2, GRM1, GRM8,
GRPEL2, GSE1, GSH-2, GSX1, GTF2I, GUCY1A1, GUCY1B1, H1-9P, H2AZ1, H6PD, HABP2, HBEGF, HCN3, HCRTR1, HCRTR2, HDAC2, HDAC3, HDAC7, HDAC9, HDDC3, HDGF, HDLBP, HECTD2, HES6, HES7,
HEYL, HGF, HHIP, HIC1, HID1, HIF1A, HIF3A, HIPK4, HIRA, HIVEP1, HIVEP3, HMBOX1, HMCN1, HMGA1, HMGCLL1, HMGCS1, HMGN2, HNF1B, HNF4A, HOOK1, HOOK2, HOXA1, HOXA10, HOXA11, HOXA3,
HOXA7, HOXB3, HOXB5, HOXB6, HOXB7, HOXB8, HOXD10, HOXD3, HPCAL4, HPDL, HPGD, HPN, HR, HRH3, HRMT1L3, HS3ST4, HS6ST3, HSD11B1, HSD11B2, HSP90AB1, HSP90B1, HSPB8, HSPBP1, HTATSF1, HTR2C,
HTR3A, HYAL2, HYCC1, HYOU1, HYPK, ID1, ID3, IDE, IGF1R, IGF2, IGF2-AS, IGF2BP1, IGF2BP2, IGFBP5, IGFBP6, IGSF1, IGSF21, IGSF3, IGSF8, IKZF2, IKZF5, IL11RA, IL13RA1, IL17B, IL17C,
IL1RAPL1, IL22, IL23A, IL25, IL4, IL4I1, IL6R, IL7, ILDR2, INCA1, ING3, INHA, INO80B, INO80D, INTS9, INVS, IP6K2, IP6K3, IPO13, IQGAP1, IQGAP2, IRF1, IRF2BPL, IRF6, IRS4,
IRX2, IRX2-DT, IRX4, IRX5, IRX6, ITFG1, ITGA11, ITGA2, ITGA3, ITGA6, ITGA7, ITGB4, ITGB6, ITGB8, ITPK1, ITPKA, ITPR2, ITPR3, ITSN2, IVNS1ABP, JADE1, JADE2, JADE3, JAG1, JAKMIP1,
JAZF1, JMJD1C, JMJD6, JOSD1, JPH3, JPT1, JSRP1, JUP, KANK3, KANSL1L, KAT7, KAZALD1, KAZN, KBTBD12, KBTBD8, KCNA4, KCNA5, KCNAB2, KCNB1, KCNB2, KCNC2, KCND1, KCND2, KCND3, KCNG3,
KCNH2, KCNH3, KCNH5, KCNH7, KCNIP1, KCNIP2, KCNIP4, KCNJ11, KCNJ2, KCNJ4, KCNJ9, KCNK1, KCNK10, KCNK12, KCNK13, KCNK16, KCNMA1, KCNN2, KCNN3, KCNQ1, KCNQ1DN, KCNQ3, KCNQ4, KCNS2, KCTD13,
KCTD15, KDF1, KDM3B, KEAP1, KHDRBS2, KIAA1196, KIAA1747, KIF12, KIF13A, KIF13B, KIF16B, KIF1C, KIF3C, KIF5B, KIF9, KIRREL2, KIRREL3, KIT, KIZ, KLF10, KLF13, KLF15, KLF4, KLHDC7A, KLHL1,
KLHL13, KLHL18, KLHL24, KLHL3, KLHL30, KLHL34, KLK1, KRAS, KREMEN2, KRT15, KRT17, KRT19, KRT33A, KRT75, KRT8, KRT81, KRTCAP2, KTN1, KYAT1, L3MBTL2, LAMA4, LAMA5, LAMC2, LANCL3, LAPTM5,
LARGE2, LARP1B, LBR, LBX1, LCE5A, LCLAT1, LCN9, LCP1, LDB1, LDB3, LDLRAD4, LEF1, LEMD1, LETM1, LGALS3BP, LGALS7, LGI2, LIF, LIMA1, LIMD1, LIMK2, LIN28A, LINC00472, LINC00905, LINC01565,
LINC02908, LINC03124, LLGL2, LMAN2L, LMF1, LMNTD2, LMO1, LMO2, LMO3, LMOD1, LMTK2, LMX1A, LNX2, LOC113251, LOC113828, LOC117584, LOC129285, LOC130576, LOC130940, LOC134548, LOC138046, LOC143458, LOC144097, LOC146174, LOC146325,
LOC147650, LOC148872, LOC149420, LOC151835, LOC151963, LOC152485, LOC153364, LOC157378, LOC161247, LOC168850, LOC200030, LOC221091, LOC222171, LOC254359, LOC255743, LOC284018, LOC284296, LOC284345, LOC284361, LOC285513, LOC338799, LOC339168, LOC339456, LOC339789, LOC374768,
LOC375616, LOC388407, LOC389792, LOC51057, LOC51061, LOC51123, LOC51233, LOC51249, LOC51255, LOC55565, LOC55924, LOC55971, LOC64744, LOC84518, LOC89894, LOC90378, LOC90410, LOC90668, LOC91056, LOC91689, LOC92162, LOC92558, LOC92799, LONRF3, LPAR1,
LPAR3, LPL, LRAT, LRCH4, LRFN4, LRFN5, LRIG1, LRP10, LRP5, LRP6, LRRC1, LRRC8C, LRRC8D, LRRN1, LRRN2, LSM12, LSP1, LSR, LTA, LTB, LTBP1, LTBP2, LTBP3, LTC4S, LUM,
LURAP1L, LY6G5C, LY6G6C, LY6H, LYG2, LYL1, LYPD1, LYSMD2, LZTS2, LZTS3, MACC1, MACF1, MACROH2A1, MADD, MAF1, MAGEL2, MAGI1, MAGI3, MAMSTR, MAN1A1, MANEAL, MANSC1, MAP1A, MAP2K1, MAP3K14,
MAP3K19, MAP3K4, MAP3K5, MAP4K2, MAP4K3, MAP7, MAPK10, MAPK12, MAPK14, MAPK8IP1, MAPT, MARCHF5, MARCHF8, MARCKSL1, MARK1, MASP1, MATK, MATN1, MATN4, MAZ, MB, MCAM, MCM7, MCMBP, MDGA1,
MDH2, MDK, ME3, MED10, MED12L, MED26, MEF2C, MEGF8, MEIS2, METTL2A, METTL2B, METTL8, MFAP2, MFAP4, MFNG, MFSD2A, MFSD6L, MGAT1, MGAT4B, MGAT5B, MGC13053, MGC15912, MGC22679, MGC3047, MGC40047,
MGC42157, MGC87693, MICAL2, MID1, MID2, MIEN1, MIG12, MINK1, MIPEP, MIR22HG, MKRN4P, MKS1, MKX, MLLT3, MLLT6, MMP11, MMP15, MMP16, MND1, MNMIP1, MOB3C, MOSPD1, MPC2, MPHOSPH9, MPPED2,
MPV17, MRGPRF, MRGPRG-AS1, MRPL14, MRPL40, MRPL50, MRTFA, MRTFB, MS4A1, MS4A10, MSC, MT3, MTHFR, MTMR14, MTMR4, MTNR1A, MTSS1, MTSS2, MTUS1, MTX1, MUSK, MXD1, MYADML, MYBPC3, MYC,
MYCL, MYCLP1, MYH10, MYH14, MYH6, MYL10, MYL11, MYL3, MYL6B, MYLIP, MYLK, MYLK2, MYO18A, MYO19, MYO1E, MYOCD, MYOM3, MYOZ3, N4BP1, NAA15, NAA40, NACA, NAGK, NALF2, NAV2,
NBEA, NBL1, NCAM1, NCAM2, NCAPD3, NCDN, NCK2, NCKIPSD, NCOA5, NCOA6, NCOR1, NCSTN, NDP, NDRG4, NDUFAF3, NDUFB8, NDUFS4, NEB, NEBL, NECTIN1, NECTIN2, NECTIN4, NEDD4L, NEFH, NEGR1,
NETO2, NEURL1, NEUROD1, NFATC4, NFE2, NFIX, NFKBID, NGB, NGF, NGFR, NHERF1, NHLH1, NIPAL2, NIPAL3, NKAIN2, NKAIN4, NKX2-1, NKX2-5, NKX3-1, NKX6-2, NLK, NLN, NMT2, NNAT, NODAL,
NOL12, NOL4, NOL4L, NOL9, NOS1, NOS1AP, NOVA2, NPAS2, NPAS4, NPAT, NPEPPS, NPHP4, NPPA, NPPC, NPR1, NPR3, NPTX1, NPTX2, NR1H3, NR1H4, NR2E1, NR2F6, NR3C1, NR3C2, NR4A1,
NR4A2, NR4A3, NR6A1, NRCAM, NREP, NRF1, NRG1, NRG2, NRIP3, NRK, NRP2, NRXN1, NRXN3, NS, NSE1, NSE2, NSG2, NSMCE2, NT5DC3, NTF3, NTF4, NTN4, NTNG2, NTRK2, NTRK3,
NUDT21, NUFIP2, NUMBL, NUP210, NUP62, NUP88, NXPH1, NXPH4, NYAP1, OCLN, ODAD3, ODC1, OFCC1, OLA1, OLFM2, OLFML2A, OMG, OPHN1, ORMDL2, OSBPL10, OSBPL2, OSBPL7, OSBPL9, OSR1, OTOF,
OTOS, OTUD7B, OTX1, OTX2, OVOL1, OVOL2, OXR1, P2RX5, P3H2, PABPC4, PABPN1, PACAP, PACSIN3, PADI4, PAF1, PAFAH1B3, PAK1, PAK2, PAK3, PAK5, PAK6, PALLD, PALM, PAPOLG, PAQR5,
PAQR9, PARD3B, PATL1, PAX2, PAX3, PAX6, PAX7, PAX9, PBRM1, PBXIP1, PC, PCBP4, PCDH1, PCDH15, PCDH17, PCDH7, PCDHA1, PCDHA10, PCDHA6, PCGF1, PCGF5, PCK1, PCM1, PCNX2, PCP4,
PCSK4, PCYOX1L, PDCD10, PDE11A, PDE1C, PDE2A, PDE3A, PDE4B, PDE8A, PDGFA, PDGFB, PDGFRA, PDIR, PDLIM2, PDLIM3, PDP2, PDYN, PDZD2, PELI3, PER1, PEX10, PFKFB2, PGM3, PGM5, PHACTR3,
PHC2, PHF1, PHF6, PHKB, PHOX2A, PHYHIP, PIANP, PIAS1, PICALM, PICK1, PIGR, PIGT, PIGV, PIGW, PIK3AP1, PIK3CD, PIK3CG, PIK3IP1, PIK3R1, PIK3R5, PIM2, PIP4K2A, PIP4K2C, PIP5K1B, PISD,
PITX1, PKD1-LIKE, PKD2L1, PKIA, PKN1, PKN2, PKP3, PKP4, PLA2G3, PLA2G6, PLAAT3, PLAG1, PLAGL2, PLCB1, PLCB2, PLCB3, PLCD3, PLCD4, PLCXD2, PLEC, PLEKHB1, PLEKHG6, PLEKHH3, PLK4, PLOD2,
PLP2, PLXNA2, PLXNC1, PMEL, PMEPA1, PMP22, PNCK, PNKP, PNLIPRP2, PNMA5, PNOC, PNPLA2, PNPO, POC1A, PODN, PODXL, POFUT1, POLDIP2, POLG2, POLH, POLK, POLR1D, POLR3E, POLR3G, POLR3GL,
POMC, POU2AF1, POU2F1, POU2F3, POU3F1, POU3F2, POU3F3, POU3F4, POU4F1, POU4F2, POU4F3, PPARA, PPARGC1A, PPARGC1B, PPM1J, PPOX, PPP1R13B, PPP1R14C, PPP1R16B, PPP1R9B, PPP2R2A, PPP2R2B, PPP4R3B, PPT2, PPTC7,
PRDM1, PRDM10, PRDM16, PRELID1, PRELP, PRG-3, PRKACA, PRKAG2, PRKCG, PRKCH, PRKCQ, PRKCSH, PRKCZ, PRKD1, PRKD2, PRM1, PRM2, PROP1, PROX1, PRPF38B, PRPH, PRR3, PRR7, PRRG2, PRSS1,
PRSS12, PRSS2, PRSS22, PRSS3, PRSS36, PSD, PSEN2, PSIP1, PSMC3IP, PSME1, PSMF1, PSORS1C2, PSTPIP1, PTCHD1, PTCHD4, PTGFR, PTGIR, PTHLH, PTK2B, PTMS, PTP4A3, PTPA, PTPN23, PTPN4, PTPRB,
PTPRCAP, PTPRJ, PTPRK, PTPRO, PUM3, PYM1, PYY, PYY2, R-SPONDIN, R3HDM1, RAB11FIP2, RAB1A, RAB22A, RAB24, RAB25, RAB26, RAB33A, RAB35, RAB43, RAB5A, RAB5B, RABEP1, RAC2, RAG1, RANBP9,
RANGAP1, RANGRF, RAP1GAP2, RAPGEF3, RAPGEF4, RAPGEF5, RARG, RASAL1, RASAL2, RASD2, RASGEF1B, RASGRF2, RASGRP2, RASL10B, RASL12, RASSF2, RASSF7, RBBP7, RBKS, RBL1, RBM26, RBM3, RBM47, RBMS1, RBP1,
RBP5, RBPJ, RBPJL, RC3, RCOR2, RDH10, REEP3, RELCH, RELL2, REM2, REPIN1, REV3L, RFC1, RFTN1, RFX3, RFX8, RGL2, RGMA, RGS17, RGS3, RGS6, RGS7, RHBDF2, RHBDL1, RHOBTB1,
RHOD, RHOH, RHOQ, RHOV, RIMKLA, RIMS2, RIMS4, RIN1, RING1, RIPK4, RIT2, RNF122, RNF128, RNF152, RNF182, RNF183, RNF19A, RNF220, RNF38, RNPEPL1, RO60, ROBO3, ROCK1, ROM1, ROR1,
RORB, RORC, RP1L1, RPA3, RPAIN, RPH3A, RPL28, RPS27A, RPS6KA3, RPS6KB1, RPS8, RPUSD4, RRAGC, RRAGD, RREB1, RRM2B, RSBN1, RSF1, RSKR, RSRC1, RTCB, RTKN2, RTL10, RTN1, RTN3,
RTN4, RTN4RL2, RTP1, RUNDC3A, RUNX1, RUNX1T1, RUSC1-AS1, RWDD2A, RYR1, RYR3, S100A14, S100A16, S100A9, S1PR1, S1PR2, SACK1H, SAMD10, SAMD12, SARNP, SASH1, SAST, SAXO6, SBF2, SCAI, SCAMP2,
SCAMP3, SCAMP5, SCAND1, SCARA5, SCG2, SCG5, SCN2B, SCN3B, SCN5A, SCNN1A, SCNN1G, SCRT2, SCUBE1, SCUBE2, SCUBE3, SDC1, SDC4, SDF2, SDHAF2, SDK1, SEC22A, SEC31B, SEL1L3, SELENOK, SELENOP,
SELL, SEMA3A, SEMA3B, SEMA3F, SEMA4B, SEMA4C, SEMA4G, SEMA6A, SEMA6C, SEPTIN11, SEPTIN3, SEPTIN4, SEPTIN7, SERAC1, SERBP1, SERF2, SERGEF, SERINC2, SERPINB5, SERPINE2, SERPINF2, SERPINI1, SERPINI2, SERTAD4, SESN3,
SET7, SFN, SFRP1, SFTPC, SGIP1, SGMS1, SGMS2, SGTB, SH2D3C, SH3BGRL2, SH3GL2, SH3GLB2, SH3RF1, SH3TC1, SHANK1, SHANK2, SHARPIN, SHCBP1L, SHH, SHPK, SHROOM2, SIAE, SIDT1, SIGIRR, SIK2,
SIM1, SIM2, SIN3A, SIPA1, SIRPA, SIRT1, SIT1, SIX2, SKAP1, SKIDA1, SKIL, SKP1, SKP2, SLAMF7, SLC12A5, SLC12A6, SLC16A11, SLC16A6, SLC16A8, SLC17A3, SLC17A6, SLC18A3, SLC1A1, SLC1A7, SLC22A17,
SLC22A8, SLC24A2, SLC24A3, SLC25A10, SLC25A14, SLC25A23, SLC25A35, SLC25A5, SLC26A10P, SLC26A9, SLC27A2, SLC27A6, SLC29A2, SLC30A2, SLC30A3, SLC35F2, SLC37A4, SLC38A3, SLC39A14, SLC39A5, SLC43A1, SLC44A1, SLC44A3, SLC44A4, SLC45A3,
SLC48A1, SLC4A1, SLC4A10, SLC4A11, SLC4A2, SLC4A8, SLC52A2, SLC5A3, SLC5A8, SLC60A1, SLC61A1, SLC68A1, SLC6A11, SLC6A14, SLC6A7, SLC7A11, SLC7A8, SLC9A7, SLCO2A1, SLCO3A1, SLCO4C1, SLIT2, SLITRK3, SLX4, SMAD3,
SMAP-1, SMARCA2, SMARCC2, SMARCD2, SMG1, SMOC1, SMOC2, SMPD3, SMS, SMTN, SMTNL2, SMURF2, SNAP25, SNCA, SNCAIP, SNX10, SNX16, SNX17, SNX25, SOAT1, SOCS3, SOCS5, SORBS1, SORBS2, SORBS3,
SOST, SOSTDC1, SOX10, SOX12, SOX14, SOX15, SOX17, SOX3, SOX4, SP6, SPA17, SPAG9, SPATC1L, SPCS1, SPCS2, SPDYE1, SPEG, SPI1, SPIB, SPIN1, SPINT2, SPMIP6, SPMIP9, SPOCK2, SPPL3,
SPRED1, SPRED2, SPRR4, SPRY2, SPRY4, SPTAN1, SPTB, SPTBN5, SPTLC2, SQLE, SQSTM1, SRCIN1, SREBF2, SRGAP1, SRGAP2, SRM, SRMS, SRPK1, SRSF7, SRSF8, SRXN1, SSB1, SSBP2, SSBP3, SSBP4,
SSH2, SSH3, SSTR1, SSTR3, SSX2IP, ST3GAL5, STAC3, STAG1, STARD13, STC1, STC2, STIMATE, STK11IP, STK26, STK3, STK32A, STK32C, STK35, STK40, STMN2, STMN4, STRA6, STRC, STRN3, STRN4,
STT3A, STX19, STX1A, STX4, STXBP1, STXBP2, STYX, STYXL1, SULF1, SULT2B1, SUPT4H1, SUPT6H, SURF4, SV2A, SV2B, SWAP70, SYNCRIP, SYNE1, SYNE2, SYNE3, SYNGR1, SYNGR3, SYNJ2BP, SYNPO2L, SYT1,
SYT11, SYT2, SYT3, SYT4, SYT6, SYT7, SYT8, SYTL1, SYVN1, TAB2, TAB3, TAC1, TAC4, TACC1, TACC2, TACR1, TAF11, TAF15, TAFA1, TAFA2, TAFA4, TAFAZZIN, TAGAP, TAGLN2, TAL1,
TAO1, TAOK1, TAPBPL, TAS1R1, TAS2R38, TAS2R60, TBC1D10A, TBC1D10B, TBC1D21, TBC1D8, TBPL1, TBR1, TBX10, TBX19, TBX2, TCEA1, TCEAL7, TCF15, TCF21, TCF7, TCP11L2, TCTN3, TDRKH, TDRP, TEAD2,
TEAD4, TEC, TECPR1, TECTA, TEF, TENT5C, TERF2, TEX28, TFAP2A, TFAP2C, TFEB, TFRC, TGFB3, TGIF2, TGM1, THAP11, THBS3, THPO, THRA, TIAM1, TICAM1, TIGAR, TIGD7, TIMM10B, TIMM21,
TIP39, TIPE1, TJP1, TKFC, TLCD4, TLE1, TLE4, TLK2, TLL2, TLNRD1, TLP, TLX2, TLX3, TMBIM1, TMED6, TMED9, TMEFF2, TMEM105, TMEM106C, TMEM125, TMEM127, TMEM131L, TMEM134, TMEM139, TMEM150A,
TMEM151A, TMEM161B, TMEM176A, TMEM176B, TMEM178A, TMEM184A, TMEM185A, TMEM229B, TMEM243, TMEM26, TMEM35A, TMEM59L, TMEM62, TMOD1, TMOD4, TMPRSS4, TMSB10, TMTC2, TMUB1, TMUB2, TNFAIP1, TNFRSF12A, TNFRSF21, TNFSF13, TNKS2,
TNNC2, TNNI1, TNNI2, TNNT3, TNS1, TNS4, TOM1L1, TOX2, TP53BP1, TP63, TPGS2, TPM3, TRAK1, TRAPPC13, TREML2, TRERF1, TREX2, TRIB1, TRIB2, TRIM15, TRIM23, TRIM37, TRIM41, TRIM44, TRIM46,
TRIM55, TRIM59, TRIM7, TRIM8, TRIP10, TRMT9B, TRPS1, TRPV3, TSC22D1, TSC22D3, TSEN54, TSHZ2, TSLIG3A, TSPAN13, TSPAN2, TSPAN33, TSPAN8, TSPEAR, TSPYL3, TSSK2, TTC13, TTC17, TTC22, TTC28, TTLL10,
TTLL6, TTN, TTYH1, TUBA1C, TUBA4A, TUBA4B, TUBAL3, TUFT1, TXLNG, TXNDC12, TYMP, TYRO3, UACA, UBASH3B, UBE2D1, UBE2D3, UBE2E1, UBE2F, UBE2J1, UBE2L6, UBE2Q1, UBR3, UBTD2, UBTF, UBXN10,
UBXN2A, UBXN4, UCHL3, UCHL5, UFC1, UGCG, UGDH, UNC13B, UNC13D, UNC45B, UNC50, UNC5B, UPK3A, USB1, USO1, USP1, USP15, USP2, USP32, USP37, USP46, USP48, USP54, UST, UTP14C,
UVRAG, VAMP2, VAT1, VCAN, VDR, VGF, VGLL1, VGLL4, VKORC1L1, VMA12, VPREB1, VPS13A, VPS26B, VSX2, VWA1, VWA2, VWF, WARS2, WASL, WBP2, WBP2NL, WBP4, WDR1, WDR20, WDR47,
WDR6, WDR81, WDR82, WDR90, WDTC1, WFIKKN2, WNK2, WNT10A, WNT10B, WNT11, WNT16, WNT2B, WNT3, WNT3A, WNT6, WNT7B, WNT9A, WNT9B, WT1, WT1-AS, WTAP, WWC1, WWC2-AS2, WWOX, WWP2,
XIRP1, XPO5, XYLT1, YARS1, YBX1, YBX2, YBX3, YIPF6, YPEL1, YPEL4, YTHDF2, YWHAZ, ZAR1, ZBTB16, ZBTB21, ZBTB37, ZBTB4, ZBTB43, ZBTB7B, ZBTB8A, ZC2HC1C, ZC3H10, ZC3H7B, ZDHHC15, ZDHHC2,
ZEB1, ZEB2, ZFAND6, ZFHX3, ZFP3, ZFP36L1, ZFP91, ZFR, ZFTRAF1, ZFYVE26, ZFYVE9, ZHX2, ZIC2, ZIC3, ZIC4, ZKSCAN7, ZNF133, ZNF189, ZNF202, ZNF205, ZNF232, ZNF271P, ZNF296, ZNF385B, ZNF395,
ZNF462, ZNF467, ZNF496, ZNF503, ZNF521, ZNF532, ZNF575, ZNF644, ZNF664, ZNF710, ZNF746, ZNF80, ZNRF1, ZNT8, ZP4, ZSCAN25, ZSWIM2
